Organism: Caenorhabditis elegans
Source: WormEnrichr library Coexpression Predicted GO Biological Process 2018
Set type: genes predicted for the term from their co-expression with genes already linked to it

Genes (106):
acl-9, air-1, aos-1, arf-1, ari-1.2, bath-41, blos-4, bub-3, cdk-1, cdk-4, cdl-1, cec-3, ced-4, cic-1, cks-1, cni-1, crls-1, crn-1, ctf-8, cyb-1, cyb-2.2, cyy-1, dpff-1, dpy-30, dscc-1,
egl-26, emg-1, exos-4.1, F22B5.10, fbxl-2, fce-2, flh-1, flh-3, fndc-1, fzy-1, garr-1, gfl-1, gtf-2H2C, gut-2, hadb-1, hda-3, hel-1, hsb-1, hst-2, hst-6, imp-1, kbp-2, lag-1, let-49, let-92,
lin-53, mcm-7, mdf-2, mdt-18, mdt-20, mei-1, memb-1, mif-3, mis-12, mrg-1, mvb-12, nfyc-1, npp-18, npp-19, ostb-1, pap-1, pbs-7, pcn-1, pdr-1, pen-2, pig-1, pigv-1, pir-1, prps-1, ran-1,
rfc-3, rnp-4, rpb-7, rsp-2, rsp-4, rsp-6, sam-4, set-1, sms-2, snfc-5, snrp-3, sorf-1, ssup-72, sur-6, taf-13, tbg-1, tbp-1, thk-1, tram-1, tsp-12, tut-2, ubc-16, ubc-7, ubc-9, wapl-1,
wdr-5.1, Y57G11C.33, yif-1, zipt-2.4, zipt-3, ZK1127.4

Gene set: positive regulation of cellular biosynthetic process (GO:0031328)
